# PRR13

Organism: Homo sapiens
Source: miEAA, NPInter mature

microRNAs (67):
hsa-miR-608 hsa-miR-106a-3p hsa-miR-30c-1-3p hsa-miR-20b-3p hsa-miR-2278 hsa-miR-526b-3p hsa-miR-425-5p hsa-miR-361-3p hsa-miR-449a hsa-miR-24-2-5p hsa-miR-613 hsa-miR-1236-3p hsa-miR-222-3p hsa-miR-214-3p hsa-miR-589-3p hsa-miR-3127-5p hsa-miR-92a-2-5p hsa-miR-154-3p hsa-miR-449b-3p hsa-miR-16-1-3p hsa-miR-761 hsa-miR-34a-3p hsa-miR-542-3p hsa-miR-100-3p hsa-miR-377-3p
hsa-miR-6504-3p hsa-miR-497-3p hsa-miR-15b-3p hsa-miR-335-3p hsa-miR-106b-3p hsa-miR-939-5p hsa-miR-376b-3p hsa-miR-491-3p hsa-miR-1972 hsa-miR-15a-3p hsa-miR-4278 hsa-miR-127-3p hsa-miR-133b hsa-miR-490-3p hsa-miR-424-3p hsa-miR-7-2-3p hsa-miR-195-3p hsa-miR-1266-5p hsa-miR-5195-3p hsa-miR-3150a-3p hsa-miR-3064-3p hsa-miR-510-5p hsa-miR-145-3p hsa-miR-519d-3p hsa-miR-200b-5p
hsa-miR-625-3p hsa-miR-487a-3p hsa-miR-760 hsa-miR-98-5p hsa-miR-30c-2-3p hsa-miR-205-5p hsa-miR-125a-3p hsa-miR-664a-3p hsa-miR-376a-3p hsa-miR-1197 hsa-miR-3155a hsa-miR-770-5p hsa-miR-4316 hsa-miR-489-3p hsa-miR-221-3p hsa-miR-877-3p hsa-miR-93-3p
